TTI1 (Homo sapiens): relations recorded in curated interaction databases

TTI1 interacts with AGK (BioGRID) [PMID 33961781]; API5 (BioGRID) [PMID 26344197]; ARL13B (BioGRID) [PMID 26186194, 33961781]; ARSF (BioGRID) [PMID 33961781]; ATM (IntAct/BioGRID) [PMID 20427287, 20810650, 34838521]; ATR (IntAct/BioGRID) [PMID 20427287, 20810650]; B3GALT5 (BioGRID) [PMID 33961781]; C3orf18 (BioGRID) [PMID 33961781]; CACNG4 (BioGRID) [PMID 33961781]; CCDC42 (BioGRID) [PMID 33961781]; CD274 (IntAct/BioGRID) [PMID 26186194, 28514442, 33961781]; CD40 (BioGRID) [PMID 33961781]; CD68 (IntAct/BioGRID) [PMID 26186194, 28514442, 33961781]; CD70 (IntAct/BioGRID) [PMID 28514442, 33961781]; CFTR (IntAct/BioGRID) [PMID 26618866]; CHRM3 (IntAct/BioGRID) [PMID 28514442, 33961781]; CLEC16A (BioGRID) [PMID 36538041]; CLTB (BioGRID) [PMID 34079125]; COMTD1 (BioGRID) [PMID 33961781]; COPB2 (BioGRID) [PMID 22863883]; COPG1 (BioGRID) [PMID 22863883]; COPZ1 (BioGRID) [PMID 22863883]; CUL3 (BioGRID) [PMID 35563538]; EEF2 (IntAct) [PMID 20371770]; EFNA4 (BioGRID) [PMID 33961781].
TTI1 interacts with EFNA5 (BioGRID) [PMID 33961781]; EFNB1 (BioGRID) [PMID 33961781]; EGFR (BioGRID) [PMID 23956138]; EIF4A3 (IntAct) [PMID 20371770]; F2RL1 (BioGRID) [PMID 33961781]; FAM234A (BioGRID) [PMID 33961781]; FBXO6 (BioGRID) [PMID 22268729]; FBXO9 (IntAct/DIP) [PMID 23263282]; FEZ2 (BioGRID) [PMID 33961781]; FFAR1 (BioGRID) [PMID 33961781]; FKBP5 (BioGRID) [PMID 35271311]; FPR1 (BioGRID) [PMID 33961781]; FPR2 (BioGRID) [PMID 33961781]; GPR17 (BioGRID) [PMID 33961781]; GPR182 (BioGRID) [PMID 33961781]; GPR45 (BioGRID) [PMID 33961781]; GPR55 (BioGRID) [PMID 33961781]; GYPA (BioGRID) [PMID 33961781]; HEATR5A (BioGRID) [PMID 33961781]; HERC1 (BioGRID) [PMID 33961781]; HSPA1A (IntAct) [PMID 20801936]; HSPA1B (IntAct) [PMID 20801936]; HSPA4 (BioGRID) [PMID 20371770, 20801936]; HTR6 (BioGRID) [PMID 23027611]; IRAK1 (IntAct/BioGRID) [PMID 32707033].
TTI1 interacts with KLK15 (BioGRID) [PMID 33961781]; LPAR6 (BioGRID) [PMID 26186194]; LRRK2 (IntAct) [PMID 31046837]; MAGOH (IntAct) [PMID 20371770]; MFSD4A (BioGRID) [PMID 33961781]; MGARP (BioGRID) [PMID 33961781]; MOB3A (BioGRID) [PMID 37536630]; MTOR (IntAct/DIP/BioGRID) [PMID 20427287, 20810650, 22544753, 23263282, 34171383]; NCSTN (IntAct/BioGRID) [PMID 26496610]; NPTN (BioGRID) [PMID 33961781]; NTRK1 (BioGRID) [PMID 25921289]; NUP50 (BioGRID) [PMID 22863883]; P2RY10 (BioGRID) [PMID 33961781]; P2RY8 (BioGRID) [PMID 33961781]; PBXIP1 (BioGRID) [PMID 33961781]; PIH1D1 (IntAct/BioGRID) [PMID 20371770, 20801936, 22863883]; PLEKHA4 (BioGRID) [PMID 31091453]; POLR2E (IntAct/BioGRID) [PMID 20371770, 22863883, 35271311]; POTEF (BioGRID) [PMID 33961781]; POU5F1 (BioGRID) [PMID 26687479]; PRKDC (IntAct/BioGRID) [PMID 20371770, 20427287, 20810650]; PROKR1 (BioGRID) [PMID 33961781]; PSME4 (BioGRID) [PMID 22863883]; PTP4A3 (IntAct) [PMID 17353931]; PTPRF (IntAct/BioGRID) [PMID 27880917].
TTI1 interacts with RBM8A (IntAct/BioGRID) [PMID 20371770]; RICTOR (IntAct/DIP) [PMID 23263282]; RPAP3 (IntAct/BioGRID) [PMID 20371770]; RPS27A (DIP) [PMID 23263282]; RPTOR (IntAct/DIP) [PMID 23263282]; RUFY1 (BioGRID) [PMID 22863883]; RUVBL1 (IntAct/BioGRID) [PMID 17643375, 20371770, 20801936, 28561026]; RUVBL2 (IntAct/BioGRID) [PMID 17643375, 20371770, 20801936, 28561026, 35271311]; RXFP4 (IntAct/BioGRID) [PMID 28298427]; S1PR1 (BioGRID) [PMID 33961781]; SCN2B (IntAct/BioGRID) [PMID 26186194, 28514442, 33961781]; SIGLECL1 (IntAct/BioGRID) [PMID 28514442, 33961781]; SMG1 (IntAct/BioGRID) [PMID 20371770, 20427287, 20810650]; SMG8 (IntAct) [PMID 20371770]; SMG9 (IntAct) [PMID 20371770]; SNCA (BioGRID) [PMID 36634849]; STOM (IntAct/BioGRID) [PMID 27173435]; SUMO2 (BioGRID) [PMID 32786267]; TACSTD2 (BioGRID) [PMID 33961781]; TELO2 (IntAct/DIP/BioGRID) [PMID 20371770, 20427287, 20801936, 20810650, 22863883, 23263282 and 1 more]; TGOLN2 (BioGRID) [PMID 35696571]; TIPARP (BioGRID) [PMID 35439318]; TMEM51 (IntAct/BioGRID) [PMID 26186194, 28514442, 33961781]; TMPRSS4 (BioGRID) [PMID 34709727]; TRIM67 (BioGRID) [PMID 36215168].
TTI1 interacts with TRRAP (IntAct/BioGRID) [PMID 20371770, 20427287, 26496610]; TSC22D1 (BioGRID) [PMID 22863883]; TTI2 (IntAct/BioGRID) [PMID 20801936, 20810650, 33961781, 34838521]; TUBA1A (BioGRID) [PMID 20371770]; UBA52 (DIP) [PMID 23263282]; UBB (DIP) [PMID 23263282]; UBC (IntAct/DIP) [PMID 23263282]; UPF1 (IntAct) [PMID 20371770]; UPF2 (IntAct) [PMID 20371770]; URI1 (IntAct/BioGRID) [PMID 20371770]; VIPR1 (BioGRID) [PMID 33961781]; VIRMA (BioGRID) [PMID 29507755]; VSIG1 (IntAct/BioGRID) [PMID 28514442, 33961781]; VSIG2 (IntAct/BioGRID) [PMID 26186194, 28514442, 33961781]; ZNHIT2 (BioGRID) [PMID 28561026]; ZRANB1 (BioGRID) [PMID 35944360].
TTI1 is in a complex with TELO2 (IntAct) [PMID 14681455, 20810650]; TTI2 (IntAct) [PMID 14681455, 20810650].